Organism: Homo sapiens
Source: Gene Ontology annotations
Aspect: biological process
Evidence codes: IEA electronic annotation; ISS sequence or structural similarity

Genes annotated directly (1):
- PLS1 (plastin 1): involved in, ISS; IEA

GO term: vestibular receptor cell stereocilium organization
A process that is carried out at the cellular level which results in the assembly, arrangement of constituent parts, or disassembly of a stereocilium. A stereocilium is an actin-based protrusion from the apical surface of vestibular hair cells.
Identifier: GO:0060121
Synonyms: vestibular hair cell stereocilium organization; vestibular receptor cell stereocilium organisation
Parent terms: is a inner ear receptor cell stereocilium organization; is a neuron projection organization; part of vestibular receptor cell morphogenesis
